# PMC2672935__F2

Organism: Homo sapiens
Source: Harmonizome dataset PFOCR Pathway Figure Associations 2024
Set type: pathway
Association: protein-pathway associations extracted from figures in published literature
Measurement: association by literature curation

Regulated molecules in canonical signalling pathways identified by IPA (Pathway Figure Optical Character Recognition, )

Genes (15):
- BID (BH3 interacting domain death agonist)
- CALR (calreticulin)
- CDC37 (cell division cycle 37, HSP90 cochaperone)
- CDKN1A (cyclin dependent kinase inhibitor 1A)
- FADD (Fas associated via death domain)
- IL10 (interleukin 10)
- PTEN (phosphatase and tensin homolog)
- RHO (rhodopsin)
- RHOA (ras homolog family member A)
- SFN (stratifin)
- SKP2 (S-phase kinase associated protein 2)
- STAT1 (signal transducer and activator of transcription 1)
- TAPBP (TAP binding protein)
- TLR2 (toll like receptor 2)
- TRAF2 (TNF receptor associated factor 2)

Study: PMC2672935
Link: https://pfocr.wikipathways.org/figures/PMC2672935__F2.html
